Organism: Rattus norvegicus
Source: Gene Ontology annotations
Aspect: biological process
Evidence codes: IEA electronic annotation; ISO sequence orthology

Genes annotated directly (5):
- Adgrv1 (adhesion G protein-coupled receptor V1): involved in, IEA; ISO
- Iqcb1 (IQ motif containing B1): involved in, IEA; ISO
- Nphp3 (nephrocystin 3): involved in, IEA; ISO
- Pkp2 (plakophilin 2): involved in, ISO
- Ush2a (usherin): involved in, ISO

GO term: maintenance of animal organ identity
The process in which the identity of an animal organ is maintained. Identity is considered to be the aggregate of characteristics by which a structure is recognized.
Identifier: GO:0048496
Parent terms: is a negative regulation of cell differentiation; part of animal organ development
